# diabetes mellitus

Organism: Homo sapiens
Source: Rat Genome Database disease ontology annotations
Further genes annotated only to more specific terms: 1207
Evidence codes: EXP inferred from experiment; HEP high-throughput expression pattern; IAGP association of genotype and phenotype; IDA direct assay; IEP expression pattern; IMP mutant phenotype; ISO sequence orthology; ISS sequence or structural similarity; TAS traceable author statement

A glucose metabolism disease that is characterized by chronic hyperglycaemia with disturbances of carbohydrate, fat and protein metabolism resulting from defects in insulin secretion, insulin action, or both.

Genes annotated directly (221):
- ABCA1: IAGP from ClinVar PMID:28492532
- ABCC8: IAGP from ClinVar PMID:10204114; IAGP from ClinVar PMID:16613899; IAGP from ClinVar PMID:17389331; 8 more
- ABCG2: ISO PMID:28679589
- ACP1: IAGP PMID:8620937
- ADA: treatment, ISO PMID:25955284
- ADCY3: treatment, ISO PMID:23018249
- ADIPOQ: EXP from CTD PMID:12860835
- ADRB1: EXP from CTD PMID:18378355
- AGER: susceptibility, IEP PMID:23396398
- AGPAT2: IAGP from ClinVar PMID:11967537; IAGP from ClinVar PMID:25741868
- AHI1: IAGP from ClinVar PMID:28492532
- ALDOB: ISO PMID:11904435
- ALMS1: IAGP from ClinVar PMID:18154657; IAGP from ClinVar PMID:22876109; IAGP from ClinVar PMID:24033266; 2 more
- ALPK1: EXP from CTD PMID:27542954
- ANO5: IAGP from ClinVar PMID:22336395
- AOC3: EXP from CTD PMID:23154672
- APOB: IAGP from ClinVar; IAGP from ClinVar PMID:10388479; IAGP from ClinVar PMID:25741868; 1 more
- APOC2: IEP PMID:2352345
- APOC3: IEP PMID:2352345
- APOE (apolipoprotein E): treatment, IDA PMID:17192461
- APOH: IEP PMID:18695102; IEP PMID:9377806
- APPL1: IAGP from ClinVar PMID:25741868
- AQP1: ISO PMID:19748503
- AQP4: ISO PMID:19748503
- ARPC3: IEP PMID:26504501
- ASIP: ISO PMID:10426381; ISO from CTD PMID:1473152
- BBS2: IAGP from ClinVar PMID:11567139
- BBS4: IAGP from ClinVar PMID:28492532
- BBS5: IAGP from ClinVar PMID:25741868
- BLK: IAGP from ClinVar PMID:18414213; IAGP from ClinVar PMID:25741868
- BMAL1: ISS from MouseDO
- CASP3 (caspase 3): ISO PMID:28412870
- CAT (catalase): EXP from CTD PMID:11117918
- CAV1 (caveolin 1): IAGP from ClinVar PMID:25741868
- CAVIN1: IAGP from ClinVar PMID:25741868
- CCL5: IEP PMID:18385799
- CD36: ISO PMID:17551591
- CD40LG: IEP PMID:17635572
- CDH1: IEP PMID:27411924
- CDKAL1: IAGP PMID:19741467
- CEL: IAGP from ClinVar PMID:25741868
- CEP290: IAGP from ClinVar PMID:25741868; IAGP from ClinVar PMID:28492532
- CLOCK: ISS from MouseDO
- CP: EXP from CTD PMID:12572680; IAGP from ClinVar PMID:16199547; IAGP from ClinVar PMID:30901137
- CPB2: IEP PMID:14983223
- CPT1A: EXP from CTD PMID:19233164
- CREBBP: IAGP from ClinVar PMID:25741868
- CSF1R: IDA PMID:32724427
- CTSB: onset, IAGP PMID:18706099
- CX3CR1: ISO PMID:23307960
- CYB5R4 (cytochrome b5 reductase 4): ISO PMID:15247412
- CYBB: EXP from CTD PMID:23723366
- CYP11B2: IAGP PMID:11687612
- CYP1A1: IAGP PMID:11996959
- CYP2C9: IAGP PMID:16303885; IAGP PMID:16788382
- CYP51A1: ISO PMID:10876162
- DCAF17: IAGP from ClinVar PMID:25741868
- DICER1: ISO PMID:22216196
- DLL4: ISO PMID:30886104 | ameliorates, ISO PMID:29386132
- DNAJC3 (DnaJ heat shock protein family (Hsp40) member C3): IAGP from ClinVar; IAGP from ClinVar PMID:25741868
- DUOX2: IAGP from ClinVar PMID:12110737
- DYRK1B: IAGP from ClinVar PMID:25741868
- EGFR: IEP PMID:27411924
- EIF2AK3: IAGP from ClinVar PMID:25741868
- EP300: IAGP from ClinVar PMID:25741868
- F3: IEP PMID:8914465; IEP PMID:9212353
- F7: ISO PMID:10899350; ISO PMID:10910004
- FN1 (fibronectin 1): EXP from CTD PMID:20551625; IEP PMID:11213886
- FOXP3: IAGP from ClinVar PMID:11137993; IAGP from ClinVar PMID:25741868
- FUCA1 (alpha-L-fucosidase 1): IEP PMID:3609421
- FXN: ISO PMID:12925693
- G6PD: IDA PMID:24865682
- GAD1: ISO PMID:1924335
- GANAB: IAGP from ClinVar PMID:25741868
- GATA6: IAGP from ClinVar PMID:22158542; IAGP from ClinVar PMID:25741868
- GC: HEP PMID:26642710; IEP PMID:20054029
- GCK: IAGP from ClinVar; IAGP from ClinVar PMID:10426385; IAGP from ClinVar PMID:10447526; 70 more
- GGT1: IEP PMID:17888134
- GH1 (growth hormone 1): IEP PMID:1132599; IEP PMID:19463895
- GIPR: IMP PMID:15582721
- GLCCI1: treatment, ISO PMID:27174202
- GLIS3: IAGP from ClinVar PMID:18414213; IAGP from ClinVar PMID:25741868; IAGP from ClinVar PMID:28492532
- GLUD1: IAGP from ClinVar PMID:25741868
- GNAS: IAGP from ClinVar PMID:25741868
- GNB1: IAGP from ClinVar PMID:25741868
- GPIHBP1: IAGP from ClinVar PMID:21816778
- GPR162: ISO PMID:24937127
- GPR22: ISO PMID:24937127
- GPX3: ISO PMID:18562625; ISO PMID:18936159
- GRIN2B: IAGP from ClinVar PMID:25741868
- GSR: IEP PMID:22540111
- GSTM1: susceptibility, IAGP PMID:16927413
- GSTT1: susceptibility, IAGP PMID:16002077
- HADH (hydroxyacyl-CoA dehydrogenase): IAGP from ClinVar PMID:22662265; IAGP from ClinVar PMID:25741868
- HBB: disease progression, IDA PMID:34868942
- HES1: ISO PMID:30886104
- HES5: ISO PMID:30886104
- HEY1: ISO PMID:30886104
- HFE: IAGP PMID:30651232
- HGF: IEP PMID:16186340
- HMGCR: IMP PMID:15476492
- HNF1A: IAGP from ClinVar; IAGP from ClinVar PMID:10027594; IAGP from ClinVar PMID:10078571; 56 more
- HNF1B: IAGP from ClinVar PMID:19639018; IAGP from ClinVar PMID:25741868
- HNF4A: IAGP from ClinVar; IAGP from ClinVar PMID:10051618; IAGP from ClinVar PMID:10331424; 26 more
- HP: IEP PMID:12540619
- HTRA1: IEP PMID:27411924
- ICA1: ISO PMID:7918678
- ICAM1: IEP PMID:19394054
- IFT172: IAGP from ClinVar PMID:28492532
- IFT74 (intraflagellar transport 74): IAGP from ClinVar PMID:28492532
- IGF1: IEP PMID:22133301
- IGF1R: IEP PMID:27411924; ISO PMID:16642022
- IL10: IEP PMID:22802947
- IL2RA: ISO PMID:18503494
- IL33: ISO PMID:28412870
- IL6: IDA PMID:19442860; IEP PMID:19139294; ISO PMID:19120268 | susceptibility, IAGP PMID:18689695
- INS: EXP from CTD PMID:11446671; IAGP PMID:17855560; IDA PMID:18451997; 4 more
- INSIG2 (insulin induced gene 2): treatment, ISO PMID:12624180
- INSR: IAGP from ClinVar PMID:10084586; IAGP PMID:18925540; IAGP from ClinVar PMID:2211730; 1 more
- IRS1: EXP from CTD PMID:10591678
- ITGA2 (integrin subunit alpha 2): IDA PMID:17466965
- ITPR1: susceptibility, ISO PMID:21565852
- KCNJ11: IAGP from ClinVar PMID:10049691; IAGP from ClinVar PMID:12524280; IAGP from ClinVar PMID:14715863; 8 more
- KCNQ1: IAGP from ClinVar PMID:10090886
- KIF1A: EXP from CTD PMID:23776493; IAGP from ClinVar PMID:25741868
- KIF5B (kinesin family member 5B): EXP from CTD PMID:23776493
- KLF11: IAGP from ClinVar PMID:15774581; IAGP from ClinVar PMID:18414213; IAGP from ClinVar PMID:25741868
- KSR2: IAGP from ClinVar PMID:24209692
- LCAT: IAGP from ClinVar PMID:25741868
- LEP: IAGP from ClinVar PMID:25741868
- LEPR: EXP from CTD PMID:15028607; IAGP from ClinVar PMID:25741868
- LIPC: IAGP from ClinVar; IAGP from ClinVar PMID:12777476; IAGP from ClinVar PMID:28492532
- LMF1: IAGP from ClinVar PMID:25741868
- LMNA: IAGP from ClinVar PMID:12057196; IAGP from ClinVar PMID:15219508; IAGP from ClinVar PMID:17377071; 1 more
- LOC122094844: IAGP from ClinVar PMID:25741868
- LRBA: IAGP from ClinVar PMID:25741868
- LRP1: treatment, ISO PMID:22889684
- MAFA: treatment, ISO PMID:23801580
- MAP3K5 (mitogen-activated protein kinase kinase kinase 5): EXP from CTD PMID:16731828
- MARCO: ISO PMID:27630197
- MC4R: IAGP from ClinVar PMID:10199800; IAGP from ClinVar PMID:10903341; IAGP from ClinVar PMID:12364414; 4 more
- MFN2: IAGP from ClinVar PMID:25741868
- MIR142: IEP PMID:32544883
- MIR145: ISO PMID:28051023
- MIR221: ISO PMID:32194220
- MIR222: ISO PMID:32194220
- MIR223: IEP PMID:26717922
- MIR29A: IEP PMID:32544883 | exacerbates, ISO PMID:32544883
- MIR7-3: exacerbates, ISO PMID:32544883
- MMP10: IEP PMID:11159210
- MMP3: IEP PMID:11159210
- MT-ATP6: EXP from CTD PMID:18273840
- MT-ND4L: IAGP PMID:7603516
- MT2A: EXP from CTD PMID:27122239
- MYO1E: IAGP from ClinVar PMID:28492532
- NAT2: IAGP PMID:16397907
- NCF1: EXP from CTD PMID:23723366
- NEUROD1: IAGP from ClinVar PMID:12639765
- NPPB: onset, IEP PMID:23733199
- NR0B2: ISO PMID:17259388
- NR1I2 (nuclear receptor subfamily 1 group I member 2): EXP from CTD PMID:20869355
- NR1I3: EXP from CTD PMID:20869355
- NTRK2: IAGP from ClinVar PMID:28492532
- OGT (O-linked N-acetylglucosamine (GlcNAc) transferase): IAGP from ClinVar PMID:25741868
- PAX4: IAGP from ClinVar PMID:25741868
- PDX1: IAGP from ClinVar PMID:10545530; IAGP from ClinVar PMID:10720084; IAGP from ClinVar PMID:25741868; 1 more
- PHIP: IAGP from ClinVar; IAGP from ClinVar PMID:28492532
- PIK3R1: IAGP from ClinVar PMID:23810378
- PLIN1: IAGP from ClinVar PMID:18414213; IAGP from ClinVar PMID:25741868
- PMM2: IAGP from ClinVar PMID:10386614; IAGP from ClinVar PMID:32581362
- POC1A (POC1 centriolar protein A): IAGP from ClinVar PMID:25741868
- POGZ: IAGP from ClinVar PMID:25741868
- POMC: EXP from CTD PMID:19153526; IAGP from ClinVar PMID:25741868
- PON1: EXP from CTD PMID:16229851
- PPARA: ISS from MouseDO
- PPARG: EXP from CTD PMID:16168052; IAGP from ClinVar PMID:19748282; IAGP from ClinVar PMID:25741868
- PPP1R3A: IAGP from ClinVar PMID:25741868
- PRMT7: IAGP from ClinVar; IAGP from ClinVar PMID:28492532
- PROM1 (prominin 1): ISO PMID:11237753
- PTEN (phosphatase and tensin homolog): ISO PMID:16961925
- PTF1A (pancreas associated transcription factor 1a): IAGP from ClinVar PMID:25741868; IAGP from ClinVar PMID:28492532
- PTGS2: EXP from CTD PMID:15885672; ISO PMID:15885672
- PTPN1: IEP PMID:22688339
- PTPN22: IAGP PMID:18764813
- PTPRD: disease progression, IAGP PMID:21767287
- RAC1: EXP from CTD PMID:23723366
- RFX6: IAGP from ClinVar PMID:18414213; IAGP from ClinVar PMID:25741868
- RNU6ATAC: IAGP from ClinVar PMID:38484052
- SERPINA7: IEP PMID:8742570
- SERPINE1: treatment, ISO PMID:10910004
- SHBG: IEP PMID:18346991
- SIM1: IAGP from ClinVar PMID:21512513; IAGP from ClinVar PMID:2152513; IAGP from ClinVar PMID:25741868
- SIRT1: EXP from CTD PMID:24894401
- SLC19A2: IAGP PMID:10391221; IAGP from ClinVar PMID:19643445; IAGP from ClinVar PMID:25741868
- SLC22A12: ISO PMID:28679589
- SLC25A19: IAGP from ClinVar PMID:25741868
- SLC29A3: IAGP from ClinVar PMID:25741868
- SLC2A1: IEP PMID:10022440
- SLC2A2: IAGP from ClinVar PMID:25741868
- SLC2A3: IEP PMID:10086067
- SOCS1: ameliorates, ISO PMID:15100317
- SOD1: EXP from CTD PMID:23786522
- SOD3: IDA PMID:12830380
- SRD5A2: ISO PMID:12749121
- SYNE1: IAGP from ClinVar PMID:25741868
- TARS2: IAGP from ClinVar PMID:25741868
- TCF7L2: IAGP PMID:19585101
- TDO2: ISO PMID:3899109
- TFPI: IEP PMID:8914465
- TGFB1: IEP PMID:27411924
- THBS2: EXP from CTD PMID:23723366
- TIMP1: IEP PMID:19506087
- TLR4: IAGP PMID:15632890; IEP PMID:19210958
- TMEM67: IAGP from ClinVar PMID:19466712
- TNFRSF8: ISO PMID:10192335
- UCP3: IDA PMID:17587402
- VIM: IEP PMID:27411924
- VPS13B: IAGP from ClinVar PMID:25741868
- VWF: treatment, ISO PMID:19722571
- WFS1: IAGP from ClinVar; IAGP from ClinVar PMID:10521293; IAGP from ClinVar PMID:10624825; 18 more | onset, ISO PMID:28860598
- ZFP57: EXP from CTD PMID:18622393; IAGP from ClinVar PMID:18414213; IAGP from ClinVar PMID:25741868

Genes annotated directly: IAGP from ClinVar (6):
ATAD3A, CUBN, LETM1, MTTP, PRKAR1A, SIN3A

Shown not to apply (4):
- F7 : no association, IEP PMID:15258325
- VDR (vitamin D receptor)
- GNB3 (G protein subunit beta 3)
- MTHFR (methylenetetrahydrofolate reductase)

Identifier: DOID:9351
Synonyms: diabetes
Parent terms: is a endocrine system disease; is a glucose metabolism disease
Child terms with annotated genes: Donohue syndrome (1); maturity-onset diabetes of the young (118); microcephaly, epilepsy, and diabetes syndrome (3); thiamine-responsive megaloblastic anemia syndrome (1); pancreatic hypoplasia-diabetes-congenital heart disease syndrome (1); Woodhouse-Sakati syndrome (1); gestational diabetes (110); prediabetes syndrome (18); neonatal diabetes mellitus (18); Combined Cerebellar and Peripheral Ataxia with Hearing Loss and Diabetes Mellitus (1); Diabetes Mellitus, Congenital Autoimmune (1); Insulin-Resistant Diabetes Mellitus, with Acanthosis Nigricans (2); PINEAL HYPERPLASIA, INSULIN-RESISTANT DIABETES MELLITUS, AND SOMATIC ABNORMALITIES (1); Odontochondrodysplasia 2 with Hearing Loss and Diabetes (1); Diabetes Complications (488); Hyperproinsulinemia (1); Diabetes Mellitus, New-Onset after Transplantation (1); Experimental Diabetes Mellitus (600); Martinez-Frias Syndrome (1); Lymphedema-Distichiasis Syndrome with Renal Disease and Diabetes Mellitus (1); Mitchell-Riley Syndrome (1); Diabetes, Deafness, Developmental Delay, and Short Stature Syndrome (1); Bone Marrow Failure and Diabetes Mellitus Syndrome (1); cystic fibrosis-related diabetes (4); type 2 diabetes mellitus (762); type 1 diabetes mellitus (268)
